# 2-Oxoglutarate-Dependent Dioxygenase Activity (GO:0016706)

Organism: Homo sapiens
Source: Enrichr library GO Molecular Function 2026
Set type: genes annotated to a Gene Ontology molecular function
Resource: http://www.geneontology.org/

Genes (48):
- ALKBH1 (alkB homolog 1, histone H2A dioxygenase)
- ALKBH2 (alkB homolog 2, alpha-ketoglutarate dependent dioxygenase)
- ALKBH3 (alkB homolog 3, alpha-ketoglutarate dependent dioxygenase)
- ALKBH4 (alkB homolog 4, lysine demethylase)
- ALKBH5 (alkB homolog 5, RNA demethylase)
- ALKBH6 (alkB homolog 6, nucleotide demethylase)
- BBOX1 (gamma-butyrobetaine hydroxylase 1)
- EGLN1 (egl-9 family hypoxia inducible factor 1)
- EGLN2 (egl-9 family hypoxia inducible factor 2)
- EGLN3 (egl-9 family hypoxia inducible factor 3)
- FTO (FTO alpha-ketoglutarate dependent dioxygenase)
- HSPBAP1 (HSPB1 associated protein 1)
- JMJD4 (jumonji domain containing 4)
- JMJD6 (jumonji domain containing 6, arginine demethylase and lysine hydroxylase)
- JMJD7 (jumonji domain containing 7)
- KDM1A (lysine demethylase 1A)
- KDM2A (lysine demethylase 2A)
- KDM2B (lysine demethylase 2B)
- KDM3A (lysine demethylase 3A)
- KDM4A (lysine demethylase 4A)
- KDM4B (lysine demethylase 4B)
- KDM4C (lysine demethylase 4C)
- KDM4D (lysine demethylase 4D)
- KDM4E (lysine demethylase 4E)
- KDM5A (lysine demethylase 5A)
- KDM5B (lysine demethylase 5B)
- KDM5C (lysine demethylase 5C)
- KDM5D (lysine demethylase 5D)
- KDM6A (lysine demethylase 6A)
- KDM6B (lysine demethylase 6B)
- KDM7A (lysine demethylase 7A)
- KDM8 (lysine demethylase 8 (putative))
- P4HTM (prolyl 4-hydroxylase, transmembrane)
- PHF2 (PHD finger protein 2)
- PHF8 (PHD finger protein 8)
- PHYH (phytanoyl-CoA 2-hydroxylase)
- PHYHD1 (phytanoyl-CoA dioxygenase domain containing 1)
- RAD23A (RAD23 nucleotide excision repair protein A)
- RAD23B (RAD23 nucleotide excision repair protein B)
- RIOX1 (ribosomal oxygenase 1)
- RIOX2 (ribosomal oxygenase 2)
- RSBN1 (round spermatid basic protein 1)
- TET1 (tet methylcytosine dioxygenase 1)
- TET2 (tet methylcytosine dioxygenase 2)
- TET3 (tet methylcytosine dioxygenase 3)
- TMLHE (trimethyllysine hydroxylase, epsilon)
- TYW5 (tRNA-yW synthesizing protein 5)
- UTY (ubiquitously transcribed tetratricopeptide repeat containing, Y-linked)
